# Cytokine Receptor Gp130

Organism: Homo sapiens
Source: Enrichr library PhenGenI Association 2021
Set type: genes mapped to variants associated with a trait
Resource: https://www.ncbi.nlm.nih.gov/gap/phegeni

Genes (53):
- MGAT5 (alpha-1,6-mannosylglycoprotein 6-beta-N-acetylglucosaminyltransferase)
- RPS17P15 (ribosomal protein S17 pseudogene 15)
- IL6ST (interleukin 6 cytokine family signal transducer)
- ZNF32-AS3 (ZNF32 antisense RNA 3)
- RHAG (Rh associated glycoprotein)
- SQOR (sulfide quinone oxidoreductase)
- RAD51B (RAD51 paralog B)
- CDS2 (CDP-diacylglycerol synthase 2)
- ASIC2 (acid sensing ion channel subunit 2)
- SNCA (synuclein alpha)
- BPIFB9P (BPI fold containing family B member 9, pseudogene)
- CPOX (coproporphyrinogen oxidase)
- ZNF485 (zinc finger protein 485)
- MIR3612 (microRNA 3612)
- KCNA5 (potassium voltage-gated channel subfamily A member 5)
- NRBF2P3 (nuclear receptor binding factor 2 pseudogene 3)
- SEMA6D (semaphorin 6D)
- FAM168A (family with sequence similarity 168 member A)
- HNRNPA1P60 (heterogeneous nuclear ribonucleoprotein A1 pseudogene 60)
- LINC00880 (long independently transcribed non-coding RNA 880)
- RNU6ATAC (RNA, U6atac small nuclear)
- WWP1P1 (WW domain containing E3 ubiquitin protein ligase 1 pseudogene 1)
- RXRA (retinoid X receptor alpha)
- SV2C (synaptic vesicle glycoprotein 2C)
- NTF3 (neurotrophin 3)
- SDK1 (sidekick cell adhesion molecule 1)
- TRPS1 (transcriptional repressor GATA binding 1)
- RNA5SP228 (RNA, 5S ribosomal pseudogene 228)
- ABO (ABO, alpha 1-3-N-acetylgalactosaminyltransferase and alpha 1-3-galactosyltransferase)
- RPL19P7 (ribosomal protein L19 pseudogene 7)
- SEC16B (SEC16 homolog B, endoplasmic reticulum export factor)
- FAM174B (family with sequence similarity 174 member B)
- UBE2D3P1 (ubiquitin conjugating enzyme E2 D3 pseudogene 1)
- MRPS17P3 (mitochondrial ribosomal protein S17 pseudogene 3)
- EEF1A1P21 (eukaryotic translation elongation factor 1 alpha 1 pseudogene 21)
- FRMD4A (FERM domain containing 4A)
- BRINP2 (BMP/retinoic acid inducible neural specific 2)
- NABP1 (nucleic acid binding protein 1)
- ST3GAL6-AS1 (ST3GAL6 antisense RNA 1)
- SURF6 (surfeit 6)
- PCMTD1P3 (protein-L-isoaspartate (D-aspartate) O-methyltransferase domain containing 1 pseudogene 3)
- VDAC1P7 (voltage dependent anion channel 1 pseudogene 7)
- KCNA3 (potassium voltage-gated channel subfamily A member 3)
- RPL21P61 (ribosomal protein L21 pseudogene 61)
- CAVIN2 (caveolae associated protein 2)
- SORCS2 (sortilin related VPS10 domain containing receptor 2)
- C6orf141 (chromosome 6 open reading frame 141)
- BPIFB5P (BPI fold containing family B member 5, pseudogene)
- HMGN1P38 (high mobility group nucleosome binding domain 1 pseudogene 38)
- RPL5P20 (ribosomal protein L5 pseudogene 20)
- RPL18P7 (ribosomal protein L18 pseudogene 7)
- MESTP3 (mesoderm specific transcript pseudogene 3)
- SLC15A4 (solute carrier family 15 member 4)
